exosomal secretion
Homo sapiens, Gene Ontology annotations

The process whereby a membrane-bounded vesicle is released into the extracellular region by fusion of the limiting endosomal membrane of a multivesicular body with the plasma membrane.

Identifier: GO:1990182
Synonyms: exosomal secretory pathway; extracellular vesicular exosome secretion; multi-vesicular body fusion with plasma membrane; secretion of exosome
Parent terms: is a exocytosis; is a establishment of vesicle localization; part of extracellular exosome biogenesis
Aspect: biological process
Evidence codes: IDA direct assay; IEA electronic annotation; IMP mutant phenotype

Genes annotated directly (4):
- RAB27A (RAB27A, member RAS oncogene family): involved in, IMP PMID:23092844
- TSG101 (tumor susceptibility 101): involved in, IEA
- COPS5 (COP9 signalosome subunit 5): involved in, IDA PMID:19246649
- RAB11A (RAB11A, member RAS oncogene family): involved in, IMP PMID:15634213
